plasma membrane phospholipid scrambling
Xenopus laevis, Gene Ontology annotations

The movement of a population of phospholipid molecules from one leaflet of the plasma membrane bilayer to the opposite leaflet, resulting in loss of lipid asymmetry and surface exposure of phosphatidylserine (PS) and phosphatidylethanolamine (PE).

Identifier: GO:0017121
Synonyms: PL scrambling
Parent terms: is a plasma membrane organization; is a phospholipid translocation
Aspect: biological process
Evidence codes: IEA electronic annotation

Genes annotated directly: acts upstream of or within, IEA (4):
plscr4.L plscr2.S plscr1.L plscr3.L
